heme metabolic process
Escherichia coli K-12, Gene Ontology annotations

The chemical reactions and pathways involving heme, any compound of iron complexed in a porphyrin (tetrapyrrole) ring.

Identifier: GO:0042168
Synonyms: haem metabolic process; haem metabolism; heme metabolism
Parent terms: is a porphyrin-containing compound metabolic process; is a pigment metabolic process
Child terms with annotated genes: heme biosynthetic process (9); heme oxidation (6); heme catabolic process (1)
Aspect: biological process
Evidence codes: IEA electronic annotation

Genes annotated directly (1):
- hemY (protein HemY): involved in, IEA

Further genes annotated to more specific terms (16):
cyoE, cysG, fdnG, fdnH, fdnI, fdoG, fdoH, fdoI, fpr, hemB, hemC, hemE, hemF, hemG, hemH, yfdG
